Organism: Dictyostelium discoideum
Source: Gene Ontology annotations
Aspect: biological process
Evidence codes: IBA biological aspect of ancestor; ISS sequence or structural similarity

Genes annotated directly (3):
- glb1 (glycoside hydrolase family 35 protein): involved in, IBA
- glb2 (glycoside hydrolase family 35 protein): involved in, IBA
- galK (hypothetical protein): acts upstream of or within, ISS

GO term: galactose catabolic process
The chemical reactions and pathways resulting in the breakdown of galactose, the aldohexose galacto-hexose.
Identifier: GO:0019388
Synonyms: galactose breakdown; galactose catabolism; galactose degradation
Parent terms: is a galactose metabolic process; is a hexose catabolic process
